Disease: retinitis pigmentosa 19
Species: Homo sapiens
Database: Rat Genome Database disease ontology annotations
Description: A retinitis pigmentosa that has material basis in mutation in the ABCA4 gene on chromosome 1p22.
Identifier: DOID:0110354
Synonyms: RP19
Parent terms: is a autosomal recessive disease; is a retinitis pigmentosa
Evidence codes: EXP inferred from experiment; IAGP association of genotype and phenotype; ISS sequence or structural similarity

Genes annotated directly (1):
- ABCA4 (ATP binding cassette subfamily A member 4): EXP from CTD; IAGP from ClinVar; IAGP from OMIM; 32 more
